Organism: Mus musculus
Source: UniBind robust binding sites (part 2 of 4)
Method: ChIP-seq peaks with a well-placed motif match, within 1000 bases of a transcription start site; from most of the collection's experiments

Genes with a site, most supported first, continued:
Gemin5, Sgsm2, Tsr1, Slc46a1, Rffl, Taf15, ENSMUSG00000098925, ENSMUSG00000105115, Rnf43, Scpep1, Trim25, Pdk2, Igf2bp1, Gm29202, Cisd3, Krt23, Stat5a, Gm11618, Hexim1, Prkca, Axin2, Slc39a11, Rpl38, Nt5c, Slc25a19,
Tsen54, Prpsap1, Mcrip1, Csnk1d, Dtnb, Smc6, Gen1, Kidins220, ENSMUSG00000113774, Ahr, Gm48236, Arhgap5, Mettl28, Srp54a, 9330151L19Rik, Gm49383, L2hgdh, Dmac2l, Atl1, Map4k5, Sav1, Nin, 4930404H11Rik, ENSMUSG00000113143, Fut8,
ENSMUSG00000112150, Smoc1, Acot4, Itpk1, Ccnk, Setd3, Traf3, Ppp1r13b, Akt1, Crip2, Sp4, Gdi2, ENSMUSG00000110055, Acot13, Tdp2, Wrnip1, D930007J09Rik, Psmg4, ENSMUSG00000114828, ENSMUSG00000114638, Sirt5, Mcur1, Nup153, Higd2a, Nop16,
Nsd1, Dapk1, Zfp708, Zfp874b, ENSMUSG00000044081, Zfp65, Clptm1l, Mtx3, Fam169a, Slc30a5, Mast4, Gpbp1, Fhit, ENSMUSG00000089785, Atxn7, Thrb, Tkt, Itih1, Hacl1, Btd, Gm49387, Bmpr1a, Wapl, ENSMUSG00000115007, Dcaf11,
ENSMUSG00000053588, Mphosph8, Btf3-ps18, Lats2, Gm49361, Nup58, Ctsb, Bnip3l, Kctd9, Cdca2, Gtf2f2, ENSMUSG00000115548, Abcc4, Zfr, Trio, Ropn1l, Gm49208, Rida, Pop1, Gm49282, Ncald, Azin1, Gm49077, Mtbp, Mrpl13,
Fbxo32, Gm15943, Ccdc166, Parp10, Josd1, Gtpbp1, Sack1f, Adsl, 5031439G07Rik, Siral2, C230037L18Rik, Slc38a4, Gm49437, ENSMUSG00000116506, Tuba1c, Bcdin3d, Hmox2, Pmm2, Tmem186, Mrtfb, Marf1, Mir484, Sdf2l1, Dgcr2, Gm20518,
Eif2b5, Ap2m1, Tmem41a, Etv5, Kng1, Gp5, Bdh1, Gm15743, Dynlt2b, Tfrc, Itgb5, Sec22a, Abhd10, Sod1, Paxbp1, 4931406G06Rik, Son, Gart, Donson, Gm10785, Wtap, ENSMUSG00000116718, Srrm2, ENSMUSG00000117488, Pgp,
Uqcc4, Mcrip2, Atp6v0e, Zbtb9, Gm50253, Cmtr1, Ndufa7, Rps28, Cfb, Bag6, F630040K05Rik, Polh, Xpo5, Mea1, Klhdc3, Usp49, Sult1c2, Rpl36, Fer, A930002H24Rik, Ppp4r1, Washc1, Fam98a, Prkce, Svil,
Mir1893, Gm28529, Usp14, Esco1, Rnf125, Ube2d2a, Pcdhgc3, Pcdh1, Ndst1, Tcof1, Nedd4l, Pias2, ENSMUSG00000117739, Coro1b, Syt12, Neat1, Dpf2, Gm42067, Otub1, Gm25855, Gm25894, ENSMUSG00000108414, Fads1, Patl1, Psat1,
Stambpl1, Hectd2, Blnk, Pgam1, Marveld1, BC037704, Cutc, Cox15, Habp2, Shtn1, Nmt2, ENSMUSG00000086430, Stam, Stamos, Bmi1, Nelfb, Sec16a, Snora17, Slc2a6, Kyat1, Gapvd1, Marchf7, Psmd14, Gm13632, Dlx2,
Itga6, Itprid2, Slc35c1, Ldlrad3, Nop10, Dph6, Gm13972, G630016G05Rik, ENSMUSG00000086328, Slc27a2, Stard7, ENSMUSG00000103957, Dusp2, Zfp661, Vps16, Pced1a, Mcm8, Trmt6, Kat14, Pet117, Ralgapa2, Cst3, Zfp1001, Zfp341, ENSMUSG00000097602,
Raly, Epb41l1, Dsn1, Srsf6, Pltp, Arfgef2, Adrm1, Ythdf1, Zgpat, Arfrp1, Tpd52, Fabp5, Snx16, Ythdf3, ENSMUSG00000082766, Skil, Gm5148, Hspa4l, Abhd18, 6430590A07Rik, Nhlrc3, Proser1, Ccnl1, Gm37305, Fgg,
ENSMUSG00000102595, Ntrk1, Cct3, Tsacc, Sema4a, S100a13, S100a1, Rfx5, Cers2, ENSMUSG00000093424, Otud7b, Polr3gl, St7l, Capza1, Extl2, Slc30a7, Ptbp2, Hadh, Ube2d3, 4930539J05Rik, Slc39a8, Ppp3ca, Trmt10a, Mttp, Lmo4,
Ccn1, ENSMUSG00000097183, Dnase2b, Rps20, Gm24016, Osgin2, Wwp1, Bach2, Mdn1, Tzmp1, Topors, Grhpr, Tbc1d2, Tex10, Tmem245, Ugcg, Slc31a2, Orm2, Mllt3, Gm12631, Hook1, 9530080O11Rik, Pgm1, C8b, Plpp3,
Usp24, ENSMUSG00000028698, Zswim5, Eif2b3, Ipo13, Ebna1bp2, Cfap57, Ybx1, ENSMUSG00000086153, Mtf1, Ak2, Rnf19b, Xkr8, Zfp593, Rsrp1, Hmgcl, ENSMUSG00000066178, Epha8, Alpl, Mul1, Camk2n1, Fblim1, Phf13, Slc35e2, Napepld,
Selenoi, Cgref1, Gm9924, Gckr, Hgfac, Tbc1d14, Gm43020, Fbxl5, Gm43182, Gm42983, N4bp2, Rufy3, 5430416N02Rik, ENSMUSG00000098711, ENSMUSG00000098793, Gm42690, Hsd17b13, Glmn, Rpap2, Tmed5, Pcgf3, Pole, Pxmp2, Chek2, Hscb,
Tpst2, Dynll1, ENSMUSG00000086368, Hspb8, Tbx3, Sdsl, Acad12, Acad10, Brap, ENSMUSG00000105795, Atp2a2, Mlxip, Hcar2, Denr, Ogfod2, ENSMUSG00000085433, Pitpnm2, Aacs, Glt1d1, Tpst1, Gtf2ird1, Gm42882, Baz1b, Pop7, 9130604C24Rik,
Dnaaf5, ENSMUSG00000086873, Tnrc18, Zfp12, Zfp655, Usp12, ENSMUSG00000104845, Gm20619, Mios, Glcci1, Capza2, St7, ENSMUSG00000098567, ENSMUSG00000098874, Nrf1, Ssbp1, ENSMUSG00000092928, Eif2ak3, ENSMUSG00000108371, Sfxn5, Gfpt1, Chchd6, Chst13, Klf15, Vhl,
Gm43912, Tmcc1, Ankrd26, Gm44124, Bid, Phb2, Emg1, Ltbr, Crebl2, Gys2, Kras, Gm15706, Etfbkmt, Rdh13, Tmem86b, Ube2s, Isoc2a, Zfp444, Rnf225, Sae1, Polr1g, Apoc1, Apoe, Gm44641, Zfp568,
Arhgap33, ENSMUSG00000097750, Cebpa, Gm45091, ENSMUSG00000110350, Plekha4, Ppp1r15a, Ube3a, Chrna7, Klf13, Mphosph10, Mcee, Rccd1, Gm15880, Hikeshi, Rsf1, Aamdc, Arap1, ENSMUSG00000110239, Gm45548, Pgap2, Nup98, Stim1, Rpl27a, Snora3,
Ipo7, Smg1, 4930583K01Rik, Spns1, Tufm, Ino80e, Hirip3, Tacc2, Irf7, Insr, Gm7461, Gm6410, Coprs, Smim19, Slc20a2, Golga7, Gm45412, Mak16, Mfhas1, Ufsp2, Cfap96, Tenm3, Hpgd, Mfap3l, ENSMUSG00000109930,
Lpar2, Slc25a42, Upf1, ENSMUSG00000110052, Pde4c, Arrdc2, Myo9b, Haus8, Ankle1, Bst2, Rab8a, Gm16091, Klf2, Mmaa, ENSMUSG00000097174, Asf1b, Gm10644, Prkaca, Calr, ENSMUSG00000087685, 4921524J17Rik, 1700051O22Rik, Heatr3, ENSMUSG00000055968, Mir7071,
Aktip, Setd6, Atp6v0d1, ENSMUSG00000104168, Pla2g15, Cog8, Nip7, Txnl4b, Dhx38, Gabarapl2, Clmb, Mvd, Cdt1, Afg3l1, Sipa1l2, Irf2bp2, Gm10719, Ppan, Kri1, Carm1, Kank2, Angptl8, Zfp872, Rp9, Dcps,
Chek1, Apoa5, Rexo2, Imp3, Prmt2ip, Ulk3, Pkm, Tle3, Parp16, Aph1b, Sltm, Gsta4, Plscr2, Dipk2a, Rnf7, Tmem115, Cmc1, Gm17399, Acvr2b, Tcaim, Ppp2r3d, Cask, Jade3, Gpc4, Naa10,
Rb1cc1, ENSMUSG00000090031, ENSMUSG00000079671, Sgk3, Ube2w, Gm38342, Imp4, Vma22, Arid5a, Tsga10, Gm26805, Mrpl30, Mitd1, 1700066M21Rik, 4930558J18Rik, Nop58, Ccnyl1, 2810408I11Rik, ENSMUSG00000102140, Fzd5, ENSMUSG00000093956, Abcb6, Dnajb2, Armc9, Eif4e2,
Dgkd, Ugt1a9, Agap1, Dusp28, Farp2, D2hgdh, Gm53038, Phlpp1, Gm20753, Epb41l5, Acmsd, Slc45a3, Gm29103, Slc60a1, Klhdc8a, Sox13, Tmem183a, Adipor1, Rabif, Arl8a, Lad1, Camsap2, Dennd1b, Gm37045, Gm38038,
Sec16b, Cop1, Klhl20, Uck2, ENSMUSG00000102909, Uap1, Gm37748, Nos1ap, Apcs, Opn3, Chml, Cnih4, Susd4, Rrp15, ENSMUSG00000097784, A330023F24Rik, Zbtb2, Fbxo5, Rab32, Mtfr2, Gm23130, Epb41l2, Trmt11, Rnf217, Amd1,
Gm47580, Man1a, Gm16998, Ranbp2, Slc29a3, Gm36750, Lrrc20, Hk1, Hk1os, Slc25a16, Dna2, Zfp365, Arid5b, Cstb, Csnk1g2, Sppl2b, Lsm7, ENSMUSG00000083808, Zfr2, Hmg20b, Mfsd12, Gna11, Tle5, Zfp938, ENSMUSG00000054027,
Slc25a3, Tmcc3, Gm47719, Gm47718, ENSMUSG00000112082, Gm34983, Ccdc59, Mettl25, Nap1l1, Rab21, ENSMUSG00000112301, Cand1, Irak3, Gm47837, Mettl1, Eef1akmt3, Gm23664, Spryd4, Smarcc2, Mir8105, Zc3h10, Patz1, 4921536K21Rik, Dusp18, Xbp1,
Nudcd3, A730071L15Rik, Ddx56, Tmed4, Tbrg4, Ddc, Ppp3r1, ENSMUSG00000085665, Psme4, Efcab9, Pank3, Maml1, Rufy1, Anxa6, Mief2, Mir5100, Dhrs7b, Map2k3os, Aldh3a2, B9d1, ENSMUSG00000060808, Sack1g, Snord49b, Snord49a, 2410006H16Rik,
Rangrf, Aloxe3, Cntrob, Trappc1, Rnf227, Cyb5d1, Naa38, Mpdu1, Mir1934, Tnfsfm13, Tnfsf12, Zfp3, Mir22hg, Rflnb, Trp53i13, Flot2, Pigs, Nlk, Nle1, Ddx52, Supt4a, Ankrd40, Spop, Npepps, Gm11592,
Mrpl45, Pip4k2b, Mir8102, Lasp1, Mien1, Gm12352, Etv4, Ubtf, Eftud2, Dnaaf19, Smarcd2, Bptf, Fads6, Caskin2, Rnf157, Lgals3bp, Cbx4, Gps1, Rfng, Tbcd, Asxl2, 1110002L01Rik, 5033421B08Rik, Sdc1, ENSMUSG00000096940,
Gm36495, Taf1b, Bcap29, Sypl1, 4933406C10Rik, Dock4, Zfp277, Heatr5a, Mipol1, Prps1l3, Dnaaf2, Vcpkmt, Arid4a, 3110056K07Rik, Six4, D830013O20Rik, Rad51b, Zfyve26, Acot1, Tmed10, Gm47819, Tmed8, Samd15, Galc, Gm47439,
1700064M15Rik, Gm10432, Gm48771, Ppp4r3a, D130020L05Rik, Ubr7, Gm20604, Gon7, Gm28051, Serpina1e, Slc25a29, Dync1h1, Gm35558, Coa8, Bag5, Aspg, Mir3073a, Mir3073b, Siva1, Zfp386, Tasor2, ENSMUSG00000053499, Gtpbp4, Cdk13, H2bc6,
ENSMUSG00000080741, H3c3, H2bc3, H2ac5-ps, ENSMUSG00000106595, H2ac4, ENSMUSG00000106203, Dusp22, Gmds, ENSMUSG00000113965, Nqo2, Pxdc1, Gm15908, Rps17-ps1, ENSMUSG00000114247, Gm47683, Gm33195, Secisbp2, ENSMUSG00000113399, Zfp729a, ENSMUSG00000114923, Gm47469, Rfesd, Bhmt, Arsb,
Gm47210, Hmgcr, Marveld2, Zswim6, Ankrd55, Thoc7, Dennd6a, Appl1, Itih4, Nek4, Glt8d1, Spcs1, Ddhd1, Mir5131, Rnase10, Abhd4, Irf9, 2410022M11Rik, Spata13, Gata4, R3hcc1, Rb1, Wbp4, Elf1, Fbxl3,
Mycbp2, 4930556M19Rik, Sub1, Mtmr12, A1bg, ENSMUSG00000098308, Ago2, Grina, Gpaa1, Cpsf1, Zftraf1, Kifc2, Arhgap39, Zfp7, Gm49527, Cdc42ep1, ENSMUSG00000092494, Poldip3, Rnu12, Trmu, Gm49548, Mapk12, Kif21a, Gm34152, Nckap5l,
Gpd1, Cers5, Dip2b, Atf1, Zfp740, Trap1, Pam16, Socs1, Litaf, Cpped1, Parn, Snai2, Yars2, Tmem191, ENSMUSG00000116777, Ranbp1, Trmt2a, Hira, Mrpl40, Senp2, Ahsg, Lpp, Ccdc50, Pcyt1a, Lmln,
Heg1, Umps, Gm15829, Gsk3b, Usf3, Nfkbiz, ENSMUSG00000102101, Tomm70a, Cpox, Mrpl39, Gabpa, Atp5pf, Cct8, B130034C11Rik, Scaf4, Tmem50b, Runx1, Gm41517, Tagap1, Cep43, Dll1, Prdm9, Zfp946, ENSMUSG00000095396, Eci1,
Noxo1, Gfer, Rps2, Snora64, Snora78, ENSMUSG00000090101, Hagh, Fahd1, Lmf1, Uqcc2, Ilrun, Anks1, ENSMUSG00000117007, Cdkn1a, Pim1, Ccdc167, ENSMUSG00000117434, Zfand3, Gm50019, Glo1, Ndufv3, U2af1, Hsf2bp, Rrp1b, C2,
Neu1, Rnf39, ENSMUSG00000118642, Crisp2, Cenpq, Mmut, Cdc5l, B230354K17Rik, 1600014C23Rik, Zfp318, Foxp4, Sh3gl1, Alkbh7, Khsrp, Fbxl17, Dreh, Rab31, ENSMUSG00000073374, ENSMUSG00000097282, Cebpz, Ndufaf7, Cdc42ep3, Gm17315, Cyp1b1, Hnrnpll,
Srsf7, Ttc39d, Map4k3, ENSMUSG00000054957, Abcg8, Abcg5, Lrpprc, Gm1976, Bambi, Jcad, Gm49970, Zfp397, Galnt1, Slc25a46, ENSMUSG00000092124, Apc, ENSMUSG00000091842, Pura, Ankhd1, Eif4ebp3, Wdr55, Arhgap26, Srfbp1, Ppargc1b, Txnl1,
Psmg2, Cep76, Tcf4, Mbd1, ENSMUSG00000117767, Ctif, Epg5, Hsbp1l1, Gm50209, Nfatc1, Ppp6r3, Gstp1, Rce1, Dpp3, B4gat1, Gm50388, Scyl1, ENSMUSG00000043488, ENSMUSG00000098986, Snx15, Atg2a, Spindoc, ENSMUSG00000099923, Ubxn1, Ints5,
Ganab, Eml3, Rom1, Dtx4, ENSMUSG00000086213, Zfp91, Lpxn, Gm44505, Pum3, Mir101b, Fas, Slc25a28, Scd1, Pitx3, Arl3, Sfxn2, Gm6967, Slk, Xpnpep1, Acsl5, Zdhhc6, Atrnl1, Grk5, Cdnf, Msantd7,
Hspa14, Fam107b, Gm37851, Rbm17, Ankrd16, Fbh1, Trdmt1, Commd3, 4921504E06Rik, Tubb4b, Uap1l1, Abca2, Surf2, Surf1, Zdhhc12, Ttc16, Ptrh1, Fbxw2, Psmd5, Phf19, Rabgap1, Gpd2, ENSMUSG00000054181, Pkp4, Ttc21b,
Ube2e3, Clp1, Hsd17b12, Commd9, Slc12a6, ENSMUSG00000096764, Rmdn3, Ehd4, Lcmt2, Mapda, Slc30a4, Ncaph, Snrnp200, 1810024B03Rik, Ciao1, Tmem127, Tmem230, Shld1, Plcb1, Fkbp1a, ENSMUSG00000087433, Tbc1d20, Rbck1, Pdrg1, Tm9sf4,
Pofut1, Plagl2, Asxl1, 2500004C02Rik, Commd7, Dnmt3b, ENSMUSG00000079000, Efcab8, Snta1, Cnbd2, Scand1, Plcg1, Stk4, Dnttip1, Wfdc3, Mocs3, Dpm1, ENSMUSG00000093752, Zfp64, Vapb, Npepl1, Psma7, Ss18l1, Zfp512b, Tcea2,
Rpl22l1, ENSMUSG00000103827, Mynn, Ttc14, Fxr1, Gm43077, Atp11b, Maml3, Gm43098, Serp1, Eif2a, Miso1, Tmem131l, Trim2, Etv3, Khdc4, Gm43714, Them4, Selenbp2, Cgn, Gabpb2, Prkab2, Notch2, Bcas2, Trim33,
Rap1a, Sars1, Trmt13, Fnbp1l, Sec24d, Camk2d, Pla2g12a, Casp6, Papss1, Ddit4l, Stpg2, Gm43445, Spata1, Gng5, Srsf11, Gm43362, Ca8, Plekhf2, Fbxl4, Ube2j1, 4933421O10Rik, C9orf72, ENSMUSG00000084828, B4galt1, Nol6,
Ubap2, Kif24, Nudt2, Unc13b, Tln1, Creb3, Ncbp1, Tstd2, Tgfbr1, Tmem38b, Rad23b, Elp1, Abitram, Hsdl2, Hdhd3, Rgs3, Ssbp3, Lrrc42, Ift25, Zyg11a, Rnf11, Ipp, Prdx1, Gm12915, Yrdc,
1110065P20Rik, Lsm10, Fabp3, ENSMUSG00000073752, ENSMUSG00000070717, Rcc1, Ppp1r8, Arid1a, Dhdds, Mtfr1l, Gale, Cdc42, ENSMUSG00000101493, Iffo2, Agmat, Vps13d, Miip, Fv1, 2510039O18Rik, Gm23303, Gm13065, H6pd, Prkcz, Cldn12, Gtpbp10,
Sri, Abcb1b, Gm5106, Phtf2, Tmem60, Psmc2, Dnajc2, ENSMUSG00000105987, Snhg26, Klhl7, 1700096K18Rik, En2, Slc30a3, Mpv17, Eif2b4, Snx17, Ppp1cb, Gm43312, Nsd2, Sh3tc1, Stx18, Slc2a9, Gm43184, Gm43183, Fam184b,
9630001P10Rik, Sel1l3, ENSMUSG00000106978, Guf1, ENSMUSG00000107291, Uba6, Dck, Thap6, Rchy1, Nup54, Septin11, Gm43173, Dipk1a, Pus1, Mlec, Rab35, 1110006O24Rik, Mapkapk5, Camkk2, Gm43684, Gm15747, Clip1, Gm43797, Ccdc62, Psph,
Cct6a, Chchd2, Nupr2, Pom121, Por, Polr2j, Sh2b2, Mir339, Mrm2, Nudt1, Spdye4b, Rbak, Rpl21, Uspl1, Mm2pr, Pds5b, Asns, Tes, Gm15473, ENSMUSG00000098767, Fam3c, Atp6v1f, Nup205, Tpk1, Ezh2,
Zfp775, Spmip4, Snx10, Plekha8, Gars1, E230016M11Rik, Eva1a, Aup1, Htra2, Pcgf1, ENSMUSG00000079511, Ccdc142, Mxd1, Gm44005, Gm33201, Setd5, Ogg1, Gm15492, Adipor2, Tigar, Pzp2, Gpr19, 2810454H06Rik, Fam234b, Tmem238,
Zfp787, Gm45841, Zfp667, Nop53, ENSMUSG00000093249, Irf2bp1, Ppp1r37, Tomm40, Lncob1, Pvr, ENSMUSG00000090075, Rabac1, ENSMUSG00000108487, Zfp36, Gm17077, Zfp507, E130304I02Rik, AW146154, Gm20449, Klk1b4, Myh14, Atf5, ENSMUSG00000074141, Nup62, Akt1s1,
Tbc1d17, Mir707, Gys1, Ruvbl2, ENSMUSG00000109632, Tsg101, Gm2788, Snrpa1, Gm44686, Ticrr, Anpep, Gm44951, Abhd17c, Tmem135, Gm44995, Crebzf, Tmem126b, Usp35, Kctd21, Pak1, Arrb1, Slco2b1, Tmem41b, ENSMUSG00000053358, ENSMUSG00000053081,
Usp31, Ndufab1, Sgf29, 2510046G10Rik, Sult1a1, Itgal, Stx4a, Fus, 2310057M21Rik, Zfp511, Tubgcp2, BC024386, Rnh1, Taldo1, Ap2a2, Rab20, ENSMUSG00000096957, Gpat4, ENSMUSG00000103925, Lonrf1, Mtus1, Pcm1, Asah1, Gm30931, Irf2,
Gm16675, Cdkn2aip, Wwc2, Nek1, Klhl2, Zfp869, Ssbp4, Rab3a, Mpv17l2, Map1s, Mrpl34, Pgls, Ap1m1, Med26, Tmem38a, Smim7, Slc10a7, Rbmxl1, Lsm6, Zfp827, D8Ertd738e, G430095P16Rik, Farsa, Tnpo2, Gpt2,
Lonp2, ENSMUSG00000110524, Ciapin1, Coq9, Sntb2, Mtss2, Exosc6, Ldhd, Zfp1, ENSMUSG00000110459, Mlycd, Mir7687, Tcf25, ENSMUSG00000110498, Gm45746, Gm10722, Gm10720, Gm10717, Msantd4, Med17, Mrpl4, Tmed1, Yipf2, Timm29, Acp5,
Gm25346, Zbtb44, ENSMUSG00000111673, Msantd2, Sik3, Gm47544, Pts, Gm47077, Dixdc1, Pou2af2, Man2c1, Man2c1os, Ppcdc, Arih1, Rplp1, 2300009A05Rik, Gm16759, Ice2, Fbxo9, Elovl4, Ppp2r3a, Slco2a1, Manf, ENSMUSG00000090207, Nprl2,
Cyb561d2, Hyal2, Gm9917, Impdh2, Nckipsd, Slc26a6, ENSMUSG00000088713, Oxsr1, Rpsa, Gm24044, Abhd5, Rbm3, Rbm3os, Ddx3x, Maoa, Nkrf, Elf4, Mtmr1, Dusp9, Gk, Las1l, Slc16a2, Hsd17b10, Kdm5c, Tspyl2,
Rragb, Rrs1, Cspp1, Rdh10, Bag2, Fam168b, Kansl3, Cnnm4, Tmem131, Unc50, Coa5, Eif5b, Txndc9, Map4k4, Gm29453, Stat1, Hibch, Als2, Bmpr2, Raph1, Klf7, Gm29358, Zfp142, Bcs1l, Cyp27a1,
Wdfy1, ENSMUSG00000104497, Mrpl44, Serpine2, Ptma, Gm37447, Gm19582, Gm15370, Ugt1a1, Spp2, Sh3bp4, Lrrfip1, Bok, Tsn, ENSMUSG00000086706, Srgap2, Fam72a, Pik3c2b, Nav1, ENSMUSG00000097448, Nek7, Cfh, 1700025G04Rik, Shcbp1l, Gm29529,
Rc3h1, Vamp4, Prrc2c, Pogk, ENSMUSG00000088246, ENSMUSG00000095752, Igsf9, Drc8, Nvl, Trp53bp2, ENSMUSG00000073482, Gm2061, Spata17, Gpatch2, Gm37027, Akap12, Lats1, Adat2, Pex3, Nhsl1, 4930405J17Rik, Ahi1, ENSMUSG00000112405, Ptprk, Rnf146,
Gm30698, Hddc2, Rsph4a, Fig4, Smpd2, Ppil6, Foxo3, Ostm1, Atg5, Mcm9, LOC100504180, Anapc16, Ascc1, Unc5b, Sar1a, ENSMUSG00000112581, Gm25862, Rufy2, Jmjd1c, Tfam, Smarcb1, Chchd10, Pcnt, Pofut2, Gm10941,
Adarb1, Pttg1ip, Ube2g2, Cfap410, Rrp1, Plpp2, Med16, ENSMUSG00000095023, Wdr18, Polr2e, Stk11, Midn, Ndufs7, Abhd17a, Gm29093, Tmprss9, Timm13, Sgta, Dapk3, ENSMUSG00000053603, Nfyb, Nuak1, Gm47962, Pwp1, Washc3,
Slc17a8, Pawr, Zdhhc17, ENSMUSG00000112246, Tmem19, Yeats4, Gm48772, Tbc1d30, Rxylt1, Usp15, ENSMUSG00000099088, Gm4129, Cnpy2, Cdk2, Cd63, Gm31793, ENSMUSG00000087111, Tbc1d10a, Ascc2, Pold2, Gck, Gm11967, Fignl1, Egfr, Pno1,
Dnaaf10, Cep68, Slc1a4, Tmem17, ENSMUSG00000092626, Usp34, Ahsa2, 1700030C12Rik, Gm47279, Eml6, Sh3pxd2b, Clint1, Gm16170, Tbc1d9b, Gm26542, Nhp2, N4bp3, D930048N14Rik, Slc22a5, Rapgef6, Mfap3, Fam114a2, Zfp672, ENSMUSG00000087347, 2310033P09Rik,
ENSMUSG00000072898, Arf1, Wnt9a, Drg2, Map2k3, Gm45605, Ulk2, Tvp23b, Trp53, Slc2a4, Gabarap, Pfn1, Mybbp1a, Srr, Smg6, Mir132, Mir212, 1700016P03Rik, ENSMUSG00000088913, Coro6, Ankrd13b, Utp6, Rhot1, AA465934, Acaca,
Appbp2, Appbp2os, Bcas3, Ypel2, Dynll2, Tob1, Mrpl27, Eme1, Kat7, Gm11520, Gm11522, Scrn2, Tbkbp1, Rpl19, Ormdl3, Wipf2, Acly, Stat3, Cavin1, Gpatch8, Map3k14, ENSMUSG00000078635, Mettl2, Strada, Gm11714,
E030025P04Rik, Abca6, Grb2, Erln, Unk, Rhbdf2, Socs3, Pgs1, Gm11747, ENSMUSG00000085501, Ccdc57, Fn3k, Metrnl, Itsn2, Gm3625, Mfsd2b, Ttc32, Rdh14, Gm48558, Nol10, ENSMUSG00000114024, Cpsf3, ENSMUSG00000062352, Crppa, ENSMUSG00000091007,
G2e3, Strn3, Ap4s1, Hectd1, Ttc6, Rpl21-ps3, Prpf39, F730035M05Rik, Timm9, 2700049A03Rik, Dact1, Gpr135, Gm8075, Actn1, Med6, Acot2, Acot3, Gm40474, Jdp2, Flvcr2, Ism2, Clmn, Gm47650, ENSMUSG00000088789, Mir345,
Slc25a47, Gm48632, Cep170b, Clba1, Dync2i1, Esyt2, Gm48079, Idi1, Gm48574, H2ac13, H2bc13, ENSMUSG00000105014, H2bc22, H2ac22, ENSMUSG00000106281, ENSMUSG00000113440, H4c8, Gm11335, H2ac10, ENSMUSG00000105109, Fars2, Lyrm4, Riok1, Cage1, Dsp,
ENSMUSG00000103789, Snrnp48, Pak1ip1, A730081D07Rik, Gm10790, Tbc1d7, Nhlrc1, Zfp169, ENSMUSG00000053181, Fam120a, Simc1, Arl10, Rab24, Macroh2a1, ENSMUSG00000110477, Smad5, ENSMUSG00000098328, ENSMUSG00000098614, ENSMUSG00000098732, Gm47602, Zfp759, Gm17039, Gm28044, Zfp953, Ice1,
Tppp, Gm15912, Sdha, Ccdc127, Cast, Rps23, Scamp1, Enc1, Fcho2, Ptcd2, Mrps27, Rad17, ENSMUSG00000052293, ENSMUSG00000078941, Ercc8, Ndufaf2, Plk2, Paip1, Rpp14, Kctd6, Ptprg, D14Ertd670e, Gm26660, Zcchc24, Sh3bp5,
Ccser2, Gm15222, Ktn1, Ap5m1, Exoc5, Tlr11, Dad1, Tm9sf1, Gm49747, Ripk3, Zmym5, Zmym2, Gjb2, Ift88, Micu2, ENSMUSG00000097303, Cdadc1, Tnfrsf19, ENSMUSG00000115627, Kpna3, ENSMUSG00000097997, ENSMUSG00000098626, Rcbtb2, Gpalpp1, Nufip1,
Gm30246, Naa16, Sugt1, Bora, Mzt1, Mir5130, Kctd12, Farp1, Ghr, Wdr70, Dnajc21, Brix1, Rad1, Zfp622, Cct5, Atpsckmt, Vps13b, Rnf19a, Angpt1, ENSMUSG00000097805, Eif3e, Utp23, Ext1, Deptor, Zhx2,
Derl1, 9130401M01Rik, Atad2, Sqle, Peg13, Zc3h3, Gfus, Scrib, Puf60, ENSMUSG00000115332, Mroh1, Fbxl6, Slc52a2, Lrrc14, Recql4, Eif3d, Mgat3, 8430426J06Rik, Smdt1, Gm49419, Pacsin2, Ttll12, Sult4a1, Lncppara, Brd1,
Selenoo, Cpne8, Twf1, Gm49173, Tmem106c, Ccnt1, ENSMUSG00000091050, Ddx23, 4930578M01Rik, Smarcd1, Gm5475, Letmd1, ENSMUSG00000097827, Zfp174, Mgrn1, Nudt16l1, Gm16861, Sec14l5, Eef2kmt, Carhsp1, Rmi2, ENSMUSG00000076258, Rsl1d1, 2610020C07Rik, Gspt1,
Ypel1, Arvcf, Abcc5, Psmd2, 2510009E07Rik, Tra2b, Eif4a2, C730014E05Rik, Gm31583, Xxylt1, Pdia5, Poglut1, Zbtb11, Pcnp, Nit2, ENSMUSG00000097876, Chmp2b, Usp25, Mis18a, Cfap298, ENSMUSG00000116607, Hlcs, Pigp, Ttc3, Ets2,
Hmgn1, Mx2, ENSMUSG00000023795, Tmem181a, ENSMUSG00000023809, Rsph3a, Gm1604a, Slc22a1, Dact2, Gm34510, Psmb1, Lnpep, Zfp948, Zfp213, Hcfc1r1, Thoc6, ENSMUSG00000085185, Ntn3, Abca3, Abca17, E4f1, Mlst8, Tbl3, Spsb3, Nubp2,
Tsr3, Gnptg, Ciao3, Gm50274, Ggnbp1, ENSMUSG00000085846, Tead3, ENSMUSG00000088022, ENSMUSG00000117084, Kctd20, ENSMUSG00000117080, ENSMUSG00000117592, Gm36199, ENSMUSG00000117575, Gm15318, Pknox1, ENSMUSG00000093323, Gm50455, Pdxk-ps, Brd4, Gm26549, Cd320, Hsd17b8, Tnxb, 1110038B12Rik,
Gm25744, Mdc1, H2-T13, ENSMUSG00000092366, Cd2ap, Slc25a27, Cyp39a1, Supt3, Slc22a7, Cul9, Uhrf1, C3, Gm9320, Dpy30, Strn, Cebpzos, Atl2, Haao, Gm19696, Ppp1r21, Mettl4, 2700099C18Rik, Kif5b, ENSMUSG00000117519, ENSMUSG00000092097,
Snrpd1, Trappc8, Slc39a6, Elp2, Wdr33, Bin1, ENSMUSG00000097413, Stard4, Egr1, Etf1, Ctnna1, Hbegf, Hars1, Hars2, ENSMUSG00000065145, Tmed7, Eif1a, Sema6a, Dmxl1, Cep120, Csnk1g3, Synpo, Fech, Nars1, Impa2,
Tubb6, Ptpn2, Mex3c, Dym, Adnp2, Rbfa, Kmt5b, Gstp3, Lrfn4, Top6bl, Rbm14, Gm21992, Mus81, Znrd2, Gm50387, Frmd8, Mrpl49, Fau, Fkbp2, Naa40, Zfta, Tut1, Fth1, Fads3, Gda,
Apba1, Dock8, Rfx3, Jak2, Plgrkt, Uhrf2, Minpp1, Gm54639, Atad1, Gm25611, Tnks2, Kif11, Cyp26a1, Plce1, Gm16541, Dnmbp, Chuk, Ndufb8, Lzts2, Fbxw4, Fbxl15, Sufu, Nt5c2, ENSMUSG00000118369, Vti1a,
Ccdc186, Eif3a, Sephs1, Optn, Camk1d, Sec61a2, ENSMUSG00000085818, Dhtkd1, Echdc3, Atp5f1c, Rsu1, Gm13270, ENSMUSG00000086340, Etl4, Arhgap21, Gm13375, Enkur, Thnsl1, Man1b1, Nacc2, Rapgef1, Pkn3, Miga2, Fubp3, Nup214,
Golga2, Swi5, Ptges2, Lrsam1, Rpl12, Mvb12b, Gsn, Stom, Mrrf, Rbm18, Rc3h2, Orc4, Mbd5, Rbm43, ENSMUSG00000084938, 4930555B11Rik, Dpp4, Mettl5, ENSMUSG00000085735, Gorasp2, Gm26558, Dcaf17, Mettl8, Sp3os, Atf2,
Atp5mc3, Lnpk, ENSMUSG00000087205, Agps, ENSMUSG00000082494, Zc3h15, Fam171b, Selenoh, Slc43a1, Ssrp1, P2rx3, Slc39a13, Ext2, Iftap, Cat, Lmo2, Qser1, Bdnf, Katnbl1, Meis2, Gpr176, Ivd, Bahd1, Mga, AV039307,
Ttbk2, Hypk, Coxfa4l3, Dtwd1, Fam227b, Blvra, Mrps5, Mtln, Chchd5, Spef1, Cdc25b, Gpcpd1, Mkks, Slx4ip, Gm56450, Btbd3, Ndufaf5, Esf1, Dtd1, Entpd6, H13, Mcts2, Mapre1, 2310005A03Rik, Ncoa6,
Lpin3, Mybl2, Tox2, Wfdc12, Acot8, Zswim3, Zfp335, Zfp335os, Ncoa5, Gm14437, Cse1l, Gnas, Ctsz, Gmeb2, Polr3k, Pag1, Pde7a, Phc3, Dnajc19, Mccc1, Mccc1os, Ankrd50, D3Ertd751e, Sclt1, Naa15,
Rab33b, Gm38160, Exosc8, Alg5, Nbea, Tm4sf4, Pfn2, ENSMUSG00000103718, Bche, Ppid, Sh3d19, Rps3a1, Gm37933, Msto1, Gm15417, Cks1b, Shc1, Hax1, Gm19710, Jtb, Snx27, Gm16740, ENSMUSG00000097041, Chd1l, Gm43075,
Man1a2, Nras, Rsbn1, Lrif1, Lamtor5, Ahcyl1, Sypl2, ENSMUSG00000105961, Psma5, ENSMUSG00000085102, ENSMUSG00000088185, Gm43435, Gpsm2, Prmt6, ENSMUSG00000105509, Dph5, A930005H10Rik, Cdc14a, Dbt, Slc72a1, Palmd, 4930455H04Rik, Dnttip2, Gm25501, Ank2,
Larp7, Zgrf1, Sec24b, Lamtor3, Gm43689, Eif4e, Mir1956, Selenof, Hs2st1, Bcl10, Rpf1, Rabggtb, ENSMUSG00000065463, Gm43400, Acadm, Lyn, Bpnt2, Nsmaf, Dpy19l4, Otud6b, Ggh, Slc35a1, Ube2r2, ENSMUSG00000087142, Tpm2,
Hint2, Zcchc7, Polr1e, Tomm5, Ccdc180, Acnat2, Zfp189, Mrpl50, Nipsnap3b, Slc44a1, Ecpas, Ptbp3, ENSMUSG00000046145, Megf9, Mpdz, Psip1, Haus6, Tusc1, Jun, Cyp2j6, Dock7, Cyb5rl, Mrpl37, Kti12, 9630013D21Rik,
Efcab14, Gpbp1l1, Nasp, Hectd3, Slc2a1, Foxj3, Gnl2, Snip1, Zfp362, Yars1, S100pbp, Snord85, Taf12, Med18, Dnajc8, Stx12, Gm13033, Ahdc1, Nr0b2, Pafah2, Tmem50a, Syf2, Srsf10, Eloa, Zfp46,
Hnrnpr, Hspg2, Kif17, Ubxn10, Otud3, Rnf186, Fbxo42, Gm16188, Rere, Espn, ENSMUSG00000090057, Wrap73, Tprg1l, Pank4, Cdk11b, Gm16023, Mib2, Cdk6, Cyp51, Gm15730, Dbf4, Slc25a40, Abcb4, Ptpn12, Orc5,
6030443J06Rik, Tomm7, Nup42, Abcb8, Smarcd3, Nub1, Rbm33, Dnajb6, ENSMUSG00000053121, Cib4, Preb, Ift172, Prr14l, Slbp, ENSMUSG00000106834, Nop14, Grk4, Man2b2, Wfs1, Wdr1, Dhx15, 9230114K14Rik, Sepsecs, Stim2, Gm43837,
Lias, Rpl9, Ube2k, Tmem33, Gm40314, Slain2, ENSMUSG00000052154, Dcun1d4, Exoc1, Aasdh, Polr2b, Noa1, Slc4a4, Cox18, Ankrd17, Btc, Cdkl2, G3bp2, Uso1, Scarb2, Ccng2, Cnot6l, 2310034O05Rik, Mrps18c, Helq,
Gm43511, Gbp9, Evi5, Rpl5, Dr1, Ep400, Gm15559, Srrd, Hps4, Ficd, ENSMUSG00000086849, Rplp0, Pebp1, Gm43420, Adam1a, Gm42878, Anapc5, Bcl7a, ENSMUSG00000087336, Diablo, Ddx55, Ubc, Gm10382, Dhx37, Kctd7,
Rabgef1, Tmem248, Gm6598, Sbds, Tyw1, Ufsp1, Srrt, Cyp3a13, Zfp157, Ttyh3, Radil, Wipi2, Trrap, Gm42431, Ubl3, 2210417A02Rik, Gm15409, ENSMUSG00000108207, Brca2, Gm42642, Casd1, A430035B10Rik, Zfp800, Calu, Smo,
Slc35b4, Tmem140, Slc37a3, Mrps33, Cul1, ENSMUSG00000052241, Rny1, Zfp786, Tra2a, Nod1, Ggct, Gadd45a, Serbp1, Atoh8, Gm44202, Mogs, Mob1a, Paip2b, Snrpg, C87436, Gmcl1, Gm44036, Gkn3, Rpn1, Kbtbd12,
Slc41a3, Nr2c2, Rbsn, Ppp4r2, Mbd4, Ift122, Rassf4, Rad52, ENSMUSG00000097831, Pex26, M6pr, Necap1, Tpi1, Mlf2, ENSMUSG00000107761, ENSMUSG00000030337, Plekhg6, Parp11, Tead4, Ddx47, Strap, Pik3c2g, Cmas, Gm7457, Klhl42,
Ppp6r1, Gm44878, Rps5, Obox4-ps1, Kptn, Inafm1, Sympk, Six5, Ppp1r13l, Zfp180, Mir7048, Sirt2, Nfkbib, Map4k1, Eif3k, ENSMUSG00000109049, Psenen, U2af1l4, Gm49396, Tmem147, Tmem147os, Zfp939, ENSMUSG00000046372, Gm15545, Prmt1,
Prr12, Slc6a16, Uevld, E2f8, Svip, Gm34664, Chaserr, Pex11a, Wdr93, Mesp1, Mesp2, ENSMUSG00000109383, Tlnrd1, Zfand6, Emsy, ENSMUSG00000109559, Anapc15, Numa1, Rrm1, Bmal1, Coq7, Acsm3, Xpo6, Atxn2l, Nupr1,
Aldoa, Taok2, Tmem219, Maz, Zfp771, Zfp747, Orai3, Plekha1, ENSMUSG00000086108, Pstk, Edrf1, Ptdss2, Mir210, Snora52, Pnpla2, Tspan32os, Ppfia1, Arhgef18, Pnpla6, Stxbp2, Trappc5, Gm45231, F7, Champ1, Fbxo25,
Tdrp, Cln8, Hgsnat, Fnta, Ubxn8, Leprotl1, Eri1, Mtnr1a, Cfap97, Casp3, Primpol, E030037K01Rik, Spcs3, Tma16, Sh2d4a, Atp6v1b2, Slc18a1, Zfp964, Pbx4, Yjefn3, Ndufa13, Rex1bd, Uba52, Gdf15, Use1,
Mir7068, Cherp, Anapc10, Abce1, Smarca5, Usp38, Tbc1d9, ENSMUSG00000074228, Scoc, Adgrl1, Brme1, Cc2d1a, Gadd45gip1, Syce2, ENSMUSG00000110216, Ces1c, Pllp, Kifc3, Mmp15, B3gnt9, Tmem208, Fbxl9, Zdhhc1, Cenpt, Dus2,
Ddx28, Slc7a6os, Prmt7, Smpd3, Zfp90, Vps4a, Gm16208, Terf2, Mir7075, ENSMUSG00000102271, Nob1, Wwp2, Ist1, Cmtr2, Glg1, Cdyl2, Osgin1, Mthfsd, Zfpm1, Zc3h18, Cdh15, Chmp1a, Spata33, Arv1, Ttc13,
Exoc8, Sprtn, Coa6, Rbm34, Gm10715, Mir101c, Gm45494, Cep57, Mre11a, Ankrd49, Zfp558, Zfp317, Keap1, Ccdc159, Tmem205, Swsap1, Prkcsh, Odad3, Anln, Vps26b, Ncapd3, Aplp2, Prdm10, 4930517E14Rik, St3gal4,
4930581F22Rik, Hyls1, Pate2, Pknox2, Zfp202, Arhgef12, Cbl, Hinfp, Hmbs, Vps11, Atp5mg, Gm47528, Gm5617, Rbm7, Sdhd, Timm8b, Ppp2r1b, Idh3a, Rcn2, Snupn, Anp32a, Aagab, Iqch, Dpp8, Clpx,
Slc51b, Usp3, Lactb, Rnf111, Adam10, Tmod3, Gclc, ENSMUSG00000065037, C920006O11Rik, Cox7a2, Phip, Atp1b3, Slc25a36, Pik3cb, Dbr1, Gm17040, Sema3b, Slc38a3, Dag1, Qrich1, Wdr6, Arih2, Smarcc1, Cspg5, Mir6236,
Elp6, Gm10030, Gm47289, Gm39460, Sec22c, ENSMUSG00000092042, Gask1a, Exosc7, Zdhhc3, Lztfl1, Xk, Gm14493, Bcor, Atp6ap2, 1810030O07Rik, 5730405O15Rik, Uba1, Cdk16, Uxt, A230072C01Rik, Vma21, Dkc1, Tbl1x, Pdk3, Zfx,
Igbp1, Ogt, Uprt, Magt1, Chmp1b2, Tent5d, Timm8a1, Gla, Hnrnph2, Fam120c, A230072E10Rik, Sat1, Eif1ax, Ap1s2, Hccs, Gm15246, Mrpl15, Tcea1, Mybl1, Gm15818, Tram1, Rpl7, Eloc, D030040B21Rik, Mcm3,
Gm28287, Smap1, Arhgef4, Plekhb2, Rpl31, Tbc1d8, Ercc5, Nemp2, Ccdc150, Pgap1, Boll, Ndufb3, Hycc2, Nrp2, Creb1, Mettl21a, Gm28982, Rpe, Lancl1, Gm16076, ENSMUSG00000093843, Igfbp2, Tns1, Prkag3, Ankzf1,
Atg9a, Tuba4a, Gmppa, Acsl3, Utp14b, Rhbdd1, Agfg1, ENSMUSG00000093782, Nppc, Gm29097, Gm15375, Ilkap, Pask, Ppp1r7, Gin1, Ppip5k2, Dsel, Nifk, En1, Nckap5, Pigr, Dyrk3, Rbbp5, 6030442K20Rik, Snrpe,
Btg2, Adora1, Ppfia4, Cyb5r1, Ppp1r12b, Ptprv, Rnpep, Timm17a, Nr5a2, Zbtb41, Aspm, Rgs2, Ptgs2, Ptgs2os, Tpr, Odr4, Arpc5, Rgl1, Ier5, Stx6, Acbd6, ENSMUSG00000049881, Rasal2, Cryzl2, Cacybp,
4933417C20Rik, Zbtb37, Gas5, Gm26224, Atp1b1, Tmco1, Pbx1, Atf6, ENSMUSG00000099119, Tstd1, Dcaf8, Slamf9, Tagln2, ENSMUSG00000088813, Fh1, ENSMUSG00000103367, Desi2, Sccpdh, Gm31728, Gm38293, Pycr2, Cnih3, Enah, Srp9, Vash2,
Flvcr1, ENSMUSG00000097845, Ints7, Dtl, Nek2, Gm38037, Gm16897, Gm37334, Cr1l, Iyd, Zc3h12d, Tab2, Sash1, Plagl1, ENSMUSG00000019865, Vta1, Txlnb, Gm20655, Ifngr1, Hbs1l, Sgk1, E030030I06Rik, Tbpl1, LOC139637970, Slc18b1,
Vnn1, Smlr1, Gm29571, L3mbtl3, Calhm6, Gm16364, Slc16a10, Cdk19, ENSMUSG00000038491, Cd24a, Asf1a, Smpdl3a, Gcc2, Septin10, Sowahc, Mcu, ENSMUSG00000071280, Micu1, Dnajb12, Psap, Eif4ebp2, Tysnd1, Ube2d1, Lrrc75b, Zfp280b,
Gm10787, Slx9, Trpm2, ENSMUSG00000112641, Mier2, Cdc34, Polrmt, Atp5f1d, Cirbp, Rps15, ENSMUSG00000089228, Fzr1, Smim44, Sirt6, Ankrd24, Gm4924, 1700028I16Rik, Appl2, ENSMUSG00000112326, Rtcb, Ttc41, Dram1, Gnptab, Bltp3b, Tmpo,
Nr2c1, Cradd, Nudt4, Dusp6, Phlda1, Trhde, ENSMUSG00000084865, Lgr5, ENSMUSG00000112242, Cct2, ENSMUSG00000112796, Nup107, Hmga2, Gm35865, Slc16a7, Gm30539, Tspan31, A730063M14Rik, Os9, Mbd6, ENSMUSG00000092593, Inhbc, Gm23819, ENSMUSG00000087163, Naca

Transcription factor: Arntl (basic helix-loop-helix ARNT like 1)
